# ZNF583 (zinc finger protein 583)

Organism: Homo sapiens
Source: ChEA3 tissue library, brain
Content: genes co-expressed with the factor in samples of this tissue

Co-expressed genes (300):
ACTR3BP1, BNIP3P6, RDH16, AC024937.2, AC084121.14, ARHGAP15, ASB18, RP11-749H20.3, CYSLTR1, RP11-484L7.2, HTN3, PARP15, HTN1, C4orf36, RP11-153M7.3, ZNF793, NIBAN3, REXO1L1P, ACSM2A, AC073464.6, POTEC, LDHAL6CP, SPATA6L, HELB, RP11-693J15.3,
CABP4, RNF125, MAP3K13, EFCAB3, FDPSP3, TMEM212, RP11-307A17.2, KCNK6, RP1-76C18.1, ADNP, ANKRD10, TECRL, TNFRSF9, KLRD1, CRX, USHBP1, AP002962.1, STMN1, ZC3H11D, KLHL6, ANKLE1, RP4-635E18.9, TCF23, AKR1B15, TMEM33,
AC010154.2, RP11-551L14.4, RP11-526A4.1, TMEM236, SLFN12L, VN1R87P, SPN, ZNF286A, TIGD1, OLA1P3, IKZF3, TCAF2, ZNF506, KCNE4, DELEC1, ALPK1, CASP14, SACK1F, CA5A, EYS, ASTN2, PATE4, ZNF791, RASGRP4, MORC4,
PDE6A, SBNO1, TLCD2, DYNAP, CCDC122, ZNF713, ASB3, F2RL3, C5AR2, FCAR, ORC4, MZT1P1, AL023806.1, CFAP69, MDM4, MAP1B, RP5-1000K24.2, MMS22L, SLC22A25, LINC02898, PCMTD1, TPH2, TRIM73, ANKRD36C, PKD1L2,
LSM12, PBOV1, RPAP2, IFNWP4, TSPAN10, ACSM2B, CSNK1A1, ZNF556, TMEM182, ABCC9, EPPIN, MCOLN3, HSD17B2, IGFL4, SLC5A5, TOR1AIP2, SDR42E1, FRK, SEC14L6, RP11-447G11.1, OR4A14P, ZNF292, TMEM184A, SRSF3, GPR82,
LRIG2, BAZ2B, MEIOC, GFI1B, GLIPR1L2, RP11-9J18.1, ZNF969P, MLLT3, ZNF225, RPA2P1, OR51I2, NANOG, GABPB2, RP11-386I23.1, WDPCP, SCIMP, ZBTB8B, RP11-359I18.1, RANBP17, CPN2, LCLAT1, SUGT1, TRAPPC3L, SHPRH, PGBD4,
REDIC1, RP11-568K15.1, OCM2, PPIP5K2, MRLN, AC008565.1, CYP1A2, ZNF716, WTAP, PCDHA9, ANKRD36BP2, HCAR1, ZNF471, SRSF6, TOGARAM2, ACOT11, ZNF286B, CSPP1, THUMPD1, WNK3, GALR1, ZNF675, ATP10B, ARL17A, KCNE1,
RP11-286N22.8, RAD51D, CTC-281F24.3, C2orf81, NUGGC, MIPOL1, ZNF814, TNRC6B, MS4A10, INSL6, HTRA4, MRPS17P1, ZBTB8A, NYAP2, ABCA9, ZNF66, EPB41L4A, FMO5, NDE1P2, TMEM154, OR7D2, ABHD12B, NUDT19, ZFAND6, TATDN1P1,
PCBD2, CTD-2554C21.2, PABPC1P11, LY9, CATSPERB, C4BPB, POU5F2, UGT2A1, PLA2G7, L2HGDH, TMEM116, ASB4, FCRL2, ERCC4, FAM221A, NAA25, BNIP2, CLLU1, SLC25A45, ADH4, ZNF432, ZSCAN30, CTCFL, ZNF829, SHISAL2A,
ACNATP, AC007237.2, FSIP2, RP11-460G11.2, ADGRE2, RP11-552E4.5, ARID4A, DAAM1, MYOM3, AC008072.1, ZNF714, PTPN7, TASL, MCTP2, ZNF674, AL365202.1, MOGAT3, RPF2P2, AP006285.1, AP006285.2, SRGAP1, TCF4, KIR3DX1, GGT6, SCIN,
FCRL5, CTC-543D15.1, GSTO2, GIPR, PGBD2, FRG1HP, SYT14, NXNL2, CCDC82, RP11-515E23.1, TBC1D32, MPV17L, MAGEB10, ACER1, ZC2HC1A, TET2, PCDHGA1, ZNF611, ZNF844, SULT1C5P, ZBTB25, SFT2D2, SSBP2, VNN3P, RP11-648O15.1,
ALG10B, SHC4, CTD-2272D18.2, RP11-153I24.5, ZNF665, SAXO6, WTIP, TRIP11, KYNU, ZNF333, ZNG1C, CTSLP1, PTGIR, CRLF3, ZDHHC15, SULT1B1, TRIM72, SOX4, ADGRF1, RP11-15G8.1, KLRK1, NOTO, OCLN, IL12RB1, CA5B
